Organism: Mus musculus
Source: miEAA, miRTarBase mature

microRNAs (7):
mmu-miR-1896 mmu-miR-1892 mmu-miR-129-2-3p mmu-miR-335-3p mmu-miR-129-1-3p mmu-miR-5120 mmu-miR-3961

microRNA set: Prpf31
